Compounds and their targets, Probes & Drugs
Organism: Homo sapiens
Each line gives the genes, then the name.

SLC22A6 (cellular pActivity 5.05) -> N-acetyl Leukotriene E4
SLC22A6 (cellular pActivity 5.31); SLC22A8 (inhibitor) -> Glutaric Acid
SLC22A8 (cellular pActivity 5.19) -> Juncusol
SLC22A8 (inhibitor; biochemical pActivity 6.6) -> NPT520-34
SLC25A1 (biochemical pActivity 4.26) -> CTP inhibitor
SLC25A1 (inhibitor) -> Hemimelliticacid
SLC25A1 (inhibitor; biochemical pActivity 5.46) -> CTPI-2
SLC25A20 (biochemical pActivity 4.46) -> PD213437
SLC25A4 (inhibitor) -> bongkrek acid
SLC25A4 (inhibitor) -> carboxyatractyloside
SLC25A4 (inhibitor) -> Di-Stearoyl-3-Sn-Phosphatidylcholine
SLC26A3 (biochemical pActivity 7.4; cellular pActivity 7.3) -> PD218968
SLC26A3 (cellular pActivity 6.24) -> AN7113
SLC26A3 (cellular pActivity 6.44) -> SLC26A3-IN-2
SLC26A3 (cellular pActivity 6.47) -> SLC26A3-IN-1
SLC27A1 (biochemical pActivity 6.37) -> FATP1-IN-2
SLC27A1 (biochemical pActivity 6.37) -> PD216829
SLC27A1 (inhibitor; biochemical pActivity 7.34) -> FATP1-IN-1
SLC27A4 (cellular pActivity 5.02) -> PD218867
SLC27A4 (cellular pActivity 5.92) -> PD227910
SLC27A4 (cellular pActivity 5.92) -> PD232912
SLC27A4 (cellular pActivity 6.0) -> WAY-313128
SLC27A4 (cellular pActivity 6.0) -> PD228153
SLC27A4 (cellular pActivity 6.19) -> PD228425
SLC27A4 (cellular pActivity 6.3) -> CL-421120
SLC27A4 (cellular pActivity 6.6) -> PD232721
SLC27A4 (inhibitor; biochemical pActivity 7.05; cellular pActivity 7.05) -> compound 1l [PMID: 16644217]
SLC28A2 (cellular pActivity 7.21) -> PD127870
SLC28A2 (inhibitor; biochemical pActivity 6.19; cellular pActivity 6.19) -> CNT2 inhibitor-1
SLC28A3 (inhibitor; biochemical pActivity 5.54; cellular pActivity 5.54) -> compound 16 [PMID: 19097778]
SLC29A1 (biochemical pActivity 5.38) -> N-[(4-Aminophenyl)methyl]adenosine
SLC29A1 (biochemical pActivity 5.66) -> PD182756
SLC29A1 (biochemical pActivity 6.87) -> PD183410
SLC29A1 (biochemical pActivity 7.67; cellular pActivity 8.96) -> NBTGR
SLC29A1 (biochemical pActivity 8.74) -> S-(4-nitrobenzyl)-6-thioinosine
SLC29A1 (cellular pActivity 8.68) -> PD069805
SLC29A1 (inhibitor) -> NBTGR
SLC29A1 (inhibitor) -> NITROBENZYLMERCAPTOPURINE RIBONUCLEOSIDE
SLC29A1 (inhibitor; biochemical pActivity 8.35) -> EOS-984
SLC29A1 (inhibitor; biochemical pActivity 9.4) -> KF24345
